CDP phosphatase activity
Candidozyma auris, Gene Ontology annotations

Catalysis of the reaction: CDP + H2O = CMP + phosphate.

Identifier: GO:0036384
Synonyms: CDPase activity; cytidine diphosphatase activity; cytidine-diphosphatase activity
Parent terms: is a nucleoside diphosphate phosphatase activity
Aspect: molecular function
Evidence codes: IEA electronic annotation

Genes annotated directly (1):
- B9J08_000912: enables, IEA
